microRNA set: mitochondrial matrix (GO:0005759) (part 2 of 2)
Species: Homo sapiens
Database: miEAA, GO Annotations indirect mature

microRNAs, continued:
hsa-miR-6081, hsa-miR-5191, hsa-miR-1288-5p, hsa-miR-6747-3p, hsa-miR-4668-5p, hsa-miR-6888-3p, hsa-let-7g-5p, hsa-miR-200b-5p, hsa-miR-4766-5p, hsa-miR-5706, hsa-miR-4262, hsa-miR-302e, hsa-miR-203b-3p, hsa-miR-4292, hsa-miR-6756-3p, hsa-miR-6845-5p, hsa-miR-381-3p, hsa-miR-6507-5p, hsa-miR-4267, hsa-miR-206, hsa-miR-20a-5p, hsa-miR-371b-5p, hsa-miR-6894-5p, hsa-miR-4432, hsa-miR-455-5p,
hsa-miR-6791-5p, hsa-miR-132-3p, hsa-miR-6769b-5p, hsa-miR-96-3p, hsa-miR-610, hsa-miR-410-5p, hsa-miR-4763-3p, hsa-miR-192-5p, hsa-miR-6877-5p, hsa-miR-548ae-3p, hsa-miR-6779-5p, hsa-miR-6770-5p, hsa-miR-433-5p, hsa-miR-6870-3p, hsa-miR-6722-3p, hsa-miR-516a-3p, hsa-miR-4519, hsa-miR-1265, hsa-miR-4666a-3p, hsa-miR-450a-2-3p, hsa-miR-569, hsa-miR-6764-5p, hsa-miR-548aa, hsa-miR-513c-5p, hsa-miR-6786-3p,
hsa-miR-1292-3p, hsa-miR-4699-3p, hsa-miR-3912-5p, hsa-miR-4308, hsa-miR-4686, hsa-miR-183-3p, hsa-miR-490-5p, hsa-miR-6715a-3p, hsa-miR-7843-5p, hsa-miR-549a-3p, hsa-miR-548as-3p, hsa-miR-6881-5p, hsa-miR-8089, hsa-miR-5590-5p, hsa-miR-6789-3p, hsa-miR-548ab, hsa-miR-3977, hsa-miR-6811-3p, hsa-miR-4731-5p, hsa-miR-6513-3p, hsa-miR-5694, hsa-miR-644a, hsa-miR-3655, hsa-miR-196b-5p, hsa-miR-5003-3p,
hsa-miR-8485, hsa-miR-4477b, hsa-miR-3925-5p, hsa-miR-591, hsa-miR-6804-3p, hsa-miR-3136-3p, hsa-miR-6792-3p, hsa-miR-642a-5p, hsa-miR-450a-1-3p, hsa-miR-6726-5p, hsa-miR-618, hsa-miR-4325, hsa-miR-375-3p, hsa-miR-548l, hsa-miR-134-5p, hsa-miR-4778-5p, hsa-miR-4452, hsa-miR-873-5p, hsa-miR-3945, hsa-miR-1233-5p, hsa-miR-519d-5p, hsa-miR-4721, hsa-miR-4486, hsa-miR-5703, hsa-miR-6803-3p,
hsa-miR-3152-5p, hsa-miR-6849-3p, hsa-miR-571, hsa-miR-589-3p, hsa-miR-503-3p, hsa-miR-6824-5p, hsa-miR-6777-3p, hsa-miR-16-1-3p, hsa-miR-4799-5p, hsa-miR-409-5p, hsa-miR-4421, hsa-miR-630, hsa-miR-3622a-5p, hsa-miR-8072, hsa-miR-3155b, hsa-miR-3175, hsa-miR-5004-5p, hsa-miR-6854-5p, hsa-miR-4756-3p, hsa-miR-607, hsa-miR-4695-5p, hsa-miR-4715-5p, hsa-miR-6751-5p, hsa-miR-185-5p, hsa-miR-1825,
hsa-miR-520c-3p, hsa-miR-6781-3p, hsa-miR-1233-3p, hsa-miR-4722-5p, hsa-miR-5088-5p, hsa-miR-4524a-5p, hsa-miR-548az-3p, hsa-miR-22-3p, hsa-miR-6838-3p, hsa-miR-425-5p, hsa-miR-150-5p, hsa-miR-548aq-3p, hsa-miR-4442, hsa-miR-6804-5p, hsa-miR-548o-5p, hsa-miR-663a, hsa-miR-599, hsa-miR-4688, hsa-miR-196b-3p, hsa-miR-501-3p, hsa-miR-6749-3p, hsa-miR-3605-5p, hsa-miR-218-2-3p, hsa-miR-92b-5p, hsa-miR-519a-5p,
hsa-miR-6892-5p, hsa-miR-1200, hsa-miR-449b-3p, hsa-miR-500b-3p, hsa-miR-218-5p, hsa-miR-130b-3p, hsa-miR-6790-3p, hsa-miR-4469, hsa-miR-5011-5p, hsa-miR-6830-3p, hsa-miR-485-5p, hsa-miR-1295a, hsa-miR-514a-3p, hsa-miR-6813-3p, hsa-miR-126-5p, hsa-miR-3187-5p, hsa-miR-718, hsa-miR-197-3p, hsa-miR-329-3p, hsa-miR-30d-3p, hsa-miR-4514, hsa-miR-320e, hsa-miR-6739-3p, hsa-miR-520e-3p, hsa-miR-4510,
hsa-miR-4272, hsa-miR-4794, hsa-miR-4677-3p, hsa-miR-302c-5p, hsa-miR-6798-3p, hsa-miR-4999-3p, hsa-miR-4426, hsa-miR-6516-3p, hsa-miR-3688-3p, hsa-miR-4649-3p, hsa-miR-1245a, hsa-miR-651-3p, hsa-miR-7109-5p, hsa-miR-4709-5p, hsa-miR-208b-5p, hsa-miR-6715b-3p, hsa-miR-6787-5p, hsa-miR-658, hsa-miR-6832-5p, hsa-miR-3622b-3p, hsa-miR-6837-3p, hsa-miR-8087, hsa-miR-302b-5p, hsa-miR-5088-3p, hsa-miR-877-5p,
hsa-miR-548h-3p, hsa-miR-4329, hsa-miR-891b, hsa-miR-4761-5p, hsa-miR-1227-3p, hsa-miR-6855-5p, hsa-miR-6865-5p, hsa-miR-548c-3p, hsa-miR-548s, hsa-miR-511-5p, hsa-miR-3180, hsa-miR-1290, hsa-miR-4328, hsa-miR-6805-5p, hsa-miR-6730-3p, hsa-miR-6846-5p, hsa-miR-4446-5p, hsa-miR-3132, hsa-miR-4327, hsa-miR-4740-3p, hsa-miR-520h, hsa-miR-410-3p, hsa-miR-214-3p, hsa-miR-627-5p, hsa-miR-6731-3p,
hsa-miR-519c-3p, hsa-miR-3183, hsa-miR-3680-5p, hsa-miR-6732-5p, hsa-miR-106a-3p, hsa-miR-3167, hsa-miR-4659b-3p, hsa-miR-4538, hsa-miR-4483, hsa-miR-6867-3p, hsa-miR-7151-3p, hsa-miR-6741-3p, hsa-miR-3127-5p, hsa-miR-548av-5p, hsa-miR-4706, hsa-miR-4704-3p, hsa-miR-186-5p, hsa-miR-6859-3p, hsa-miR-19a-3p, hsa-miR-145-3p, hsa-miR-8066, hsa-miR-4743-5p, hsa-miR-450b-5p, hsa-miR-1286, hsa-miR-125b-2-3p,
hsa-miR-152-3p, hsa-miR-323b-3p, hsa-miR-6754-3p, hsa-miR-142-3p, hsa-miR-4777-3p, hsa-miR-3162-5p, hsa-miR-145-5p, hsa-miR-5689, hsa-miR-5584-3p, hsa-miR-4296, hsa-miR-3664-3p, hsa-miR-4795-5p, hsa-miR-3185, hsa-miR-4771, hsa-miR-499a-5p, hsa-miR-3692-5p, hsa-miR-6735-5p, hsa-miR-6893-5p, hsa-miR-3606-5p, hsa-miR-3978, hsa-miR-548a-5p, hsa-miR-296-3p, hsa-miR-367-5p, hsa-miR-4769-5p, hsa-miR-6876-5p,
hsa-miR-4310, hsa-miR-3926, hsa-miR-4255, hsa-miR-6782-5p, hsa-miR-99b-5p, hsa-miR-499b-3p, hsa-miR-488-5p, hsa-miR-2277-3p, hsa-miR-744-5p, hsa-miR-4322, hsa-miR-548ao-5p, hsa-miR-505-5p, hsa-miR-587, hsa-miR-509-3-5p, hsa-miR-561-3p, hsa-miR-133a-3p, hsa-miR-2117, hsa-miR-7851-3p, hsa-miR-323a-5p, hsa-miR-6761-5p, hsa-miR-3611, hsa-miR-4324, hsa-miR-6805-3p, hsa-miR-4697-3p, hsa-miR-525-5p,
hsa-miR-875-5p, hsa-miR-1293, hsa-miR-147b-3p, hsa-miR-4799-3p, hsa-miR-373-3p, hsa-miR-6781-5p, hsa-miR-6768-3p, hsa-miR-7850-5p, hsa-miR-6077, hsa-miR-4656, hsa-miR-130a-3p, hsa-miR-2861, hsa-miR-3196, hsa-miR-22-5p, hsa-miR-1913, hsa-miR-4472, hsa-miR-4423-5p, hsa-miR-10a-5p, hsa-miR-6874-3p, hsa-miR-548k, hsa-miR-31-3p, hsa-miR-18a-5p, hsa-miR-337-5p, hsa-miR-520c-5p, hsa-miR-1468-5p,
hsa-miR-2115-3p, hsa-miR-615-3p, hsa-miR-8068, hsa-miR-513a-3p, hsa-miR-589-5p, hsa-miR-550a-3p, hsa-miR-8085, hsa-miR-6502-3p, hsa-miR-6731-5p, hsa-miR-6809-3p, hsa-miR-4286, hsa-miR-4276, hsa-miR-23b-5p, hsa-miR-5582-5p, hsa-miR-28-5p, hsa-miR-4776-3p, hsa-miR-548au-5p, hsa-miR-6884-3p, hsa-miR-3145-5p, hsa-miR-516b-3p, hsa-miR-5000-3p, hsa-miR-518e-5p, hsa-miR-4438, hsa-miR-2355-3p, hsa-miR-6802-3p,
hsa-miR-374b-3p, hsa-miR-302d-3p, hsa-miR-892a, hsa-miR-19b-1-5p, hsa-miR-6769a-3p, hsa-miR-4700-5p, hsa-miR-129-1-3p, hsa-miR-1284, hsa-miR-365a-3p, hsa-miR-4796-3p, hsa-miR-4723-3p, hsa-miR-4428, hsa-miR-4697-5p, hsa-miR-4638-3p, hsa-miR-5193, hsa-miR-4786-5p, hsa-miR-6791-3p, hsa-miR-4681, hsa-miR-4294, hsa-miR-590-3p, hsa-miR-130b-5p, hsa-miR-526a-5p, hsa-miR-4701-3p, hsa-miR-6829-3p, hsa-miR-6812-3p,
hsa-miR-1260a, hsa-let-7f-1-3p, hsa-miR-3922-5p, hsa-miR-6086, hsa-miR-766-5p, hsa-miR-4424, hsa-miR-1909-3p, hsa-miR-3663-5p, hsa-miR-4789-3p, hsa-miR-3184-3p, hsa-miR-3929, hsa-miR-4768-3p, hsa-miR-6845-3p, hsa-miR-6082, hsa-miR-1281, hsa-miR-1343-3p, hsa-miR-4701-5p, hsa-miR-4696, hsa-miR-3620-3p, hsa-miR-6889-3p, hsa-miR-6799-3p, hsa-miR-6808-5p, hsa-miR-6818-3p, hsa-miR-4524b-5p, hsa-miR-7162-5p,
hsa-miR-376a-3p, hsa-miR-3681-3p, hsa-miR-6895-3p, hsa-miR-6773-3p, hsa-miR-5100, hsa-miR-513b-5p, hsa-miR-1301-3p, hsa-miR-570-3p, hsa-miR-4793-5p, hsa-miR-2682-3p, hsa-miR-2355-5p, hsa-miR-769-5p, hsa-miR-6813-5p, hsa-miR-3912-3p, hsa-miR-7856-5p, hsa-miR-4433a-3p, hsa-miR-4520-5p, hsa-miR-4275, hsa-miR-199a-5p, hsa-miR-7847-3p, hsa-miR-141-5p, hsa-miR-320a-3p, hsa-miR-4284, hsa-miR-6728-5p, hsa-miR-4713-3p,
hsa-miR-6873-5p, hsa-miR-301a-5p, hsa-miR-4691-5p, hsa-miR-548aj-5p, hsa-miR-6744-5p, hsa-miR-4278, hsa-miR-6858-3p, hsa-miR-503-5p, hsa-miR-4307, hsa-miR-559, hsa-miR-1343-5p, hsa-miR-6892-3p, hsa-miR-5586-3p, hsa-miR-3675-3p, hsa-miR-7111-3p, hsa-miR-1238-3p, hsa-miR-23a-5p, hsa-miR-136-5p, hsa-miR-4745-3p, hsa-miR-548ah-3p, hsa-miR-4748, hsa-miR-6858-5p, hsa-miR-6878-5p, hsa-miR-20a-3p, hsa-miR-30c-2-3p,
hsa-miR-4520-2-3p, hsa-miR-4300, hsa-miR-4716-5p, hsa-miR-4719, hsa-miR-6891-3p, hsa-miR-302c-3p, hsa-miR-7110-5p, hsa-miR-6879-3p, hsa-miR-196a-3p, hsa-miR-6834-5p, hsa-miR-4318, hsa-miR-100-5p, hsa-miR-2054, hsa-miR-6853-5p, hsa-miR-4749-5p, hsa-miR-3120-5p, hsa-miR-511-3p, hsa-miR-664a-3p, hsa-miR-620, hsa-miR-6742-5p, hsa-miR-1231, hsa-miR-504-3p, hsa-miR-7113-5p, hsa-miR-219b-5p, hsa-miR-9-5p,
hsa-miR-6847-5p, hsa-miR-6885-5p, hsa-miR-3121-3p, hsa-miR-3606-3p, hsa-miR-29b-2-5p, hsa-miR-6750-3p, hsa-miR-6842-3p, hsa-miR-340-3p, hsa-miR-7158-3p, hsa-miR-6759-5p, hsa-miR-520b-3p, hsa-miR-5195-3p, hsa-miR-5196-5p, hsa-miR-4733-3p, hsa-miR-3915, hsa-miR-1234-3p, hsa-miR-125b-1-3p, hsa-miR-6856-5p, hsa-miR-148a-3p, hsa-miR-6746-3p, hsa-miR-664a-5p, hsa-miR-3190-3p, hsa-miR-3909, hsa-miR-3156-3p, hsa-miR-3135b,
hsa-miR-764, hsa-miR-143-5p, hsa-miR-3910, hsa-miR-383-3p, hsa-miR-181c-3p, hsa-miR-149-3p, hsa-miR-582-5p, hsa-miR-6887-3p, hsa-miR-6800-3p, hsa-miR-301b-3p, hsa-miR-5001-3p, hsa-miR-765, hsa-miR-6860, hsa-miR-24-3p, hsa-miR-548aj-3p, hsa-miR-4491, hsa-miR-197-5p, hsa-miR-4757-5p, hsa-miR-3170, hsa-miR-4659a-3p, hsa-miR-500a-5p, hsa-miR-1321, hsa-miR-5000-5p, hsa-miR-7150, hsa-miR-3667-3p,
hsa-miR-3672, hsa-miR-3928-5p, hsa-miR-4650-3p, hsa-miR-3198, hsa-miR-483-5p, hsa-miR-495-5p, hsa-miR-1-3p, hsa-miR-193b-3p, hsa-miR-20b-5p, hsa-miR-4670-3p, hsa-miR-3116, hsa-miR-4753-3p, hsa-miR-937-5p, hsa-miR-6814-5p, hsa-miR-5190, hsa-miR-8082, hsa-miR-1229-3p, hsa-miR-3148, hsa-miR-518e-3p, hsa-miR-412-3p, hsa-miR-3960, hsa-miR-3177-5p, hsa-miR-6833-3p, hsa-miR-4778-3p, hsa-miR-3914,
hsa-miR-223-3p, hsa-miR-4435, hsa-miR-4496, hsa-miR-200a-3p, hsa-miR-7703, hsa-miR-193b-5p, hsa-miR-6738-5p, hsa-miR-4293, hsa-miR-4265, hsa-miR-4418, hsa-miR-4503, hsa-miR-4634, hsa-miR-4673, hsa-miR-506-5p, hsa-miR-146b-3p, hsa-miR-4708-5p, hsa-miR-4657, hsa-miR-203a-3p, hsa-miR-3168, hsa-miR-628-5p, hsa-miR-1252-3p, hsa-miR-4433b-3p, hsa-miR-3927-5p, hsa-miR-4531, hsa-miR-579-3p,
hsa-miR-4534, hsa-miR-6827-5p, hsa-miR-6756-5p, hsa-miR-4655-3p, hsa-miR-6795-5p, hsa-miR-1226-3p, hsa-miR-6740-5p, hsa-miR-144-5p, hsa-miR-580-3p, hsa-miR-6514-3p, hsa-miR-6832-3p, hsa-miR-3157-5p, hsa-miR-3151-5p, hsa-miR-3652, hsa-miR-4700-3p, hsa-miR-6840-3p, hsa-miR-4537, hsa-miR-496, hsa-miR-4787-5p, hsa-miR-30a-5p, hsa-miR-4672, hsa-miR-1915-3p, hsa-miR-590-5p, hsa-miR-5692b, hsa-miR-4266,
hsa-miR-6730-5p, hsa-miR-558, hsa-miR-342-5p, hsa-miR-548t-3p, hsa-miR-133a-5p, hsa-miR-7111-5p, hsa-miR-143-3p, hsa-miR-4652-3p, hsa-miR-484, hsa-miR-4781-3p, hsa-miR-26a-5p, hsa-miR-3677-5p, hsa-miR-4457, hsa-miR-3671, hsa-miR-4323, hsa-miR-1285-5p, hsa-miR-6085, hsa-miR-4252, hsa-miR-3176, hsa-miR-1182, hsa-miR-3934-3p, hsa-miR-4795-3p, hsa-miR-4755-5p, hsa-miR-150-3p, hsa-miR-4425,
hsa-miR-3202, hsa-miR-191-5p, hsa-miR-374b-5p, hsa-miR-548f-3p, hsa-miR-520a-5p, hsa-miR-1226-5p, hsa-miR-504-5p, hsa-miR-5580-5p, hsa-miR-4454, hsa-miR-4539, hsa-miR-122-3p, hsa-miR-4480, hsa-miR-6089, hsa-miR-6752-5p, hsa-miR-4533, hsa-miR-8069, hsa-miR-106b-5p, hsa-let-7a-3p, hsa-miR-3129-5p, hsa-miR-3146, hsa-miR-125a-5p, hsa-miR-2113, hsa-miR-1236-5p, hsa-miR-6835-5p, hsa-miR-374a-5p,
hsa-miR-3187-3p, hsa-miR-216a-5p, hsa-miR-6856-3p, hsa-miR-6797-5p, hsa-miR-4439, hsa-miR-4738-5p, hsa-miR-4515, hsa-miR-5196-3p, hsa-miR-4474-3p, hsa-miR-4720-5p, hsa-miR-7110-3p, hsa-miR-365b-3p, hsa-miR-3660, hsa-miR-92a-1-5p, hsa-miR-6742-3p, hsa-miR-6835-3p, hsa-miR-6826-3p, hsa-miR-3160-3p, hsa-miR-23a-3p, hsa-miR-3937, hsa-miR-5186, hsa-miR-650, hsa-miR-361-3p, hsa-miR-1296-3p, hsa-miR-4751,
hsa-miR-6511a-5p, hsa-miR-4484, hsa-miR-6133, hsa-miR-514b-5p, hsa-miR-551b-5p, hsa-miR-4732-3p, hsa-miR-6801-5p, hsa-miR-4640-5p, hsa-miR-5002-3p, hsa-miR-6851-5p, hsa-miR-548u, hsa-miR-4254, hsa-miR-1207-5p, hsa-miR-577, hsa-miR-1252-5p, hsa-miR-5091, hsa-miR-520a-3p, hsa-miR-323b-5p, hsa-miR-2276-5p, hsa-miR-556-3p, hsa-miR-4679, hsa-miR-6516-5p, hsa-miR-4311, hsa-miR-4760-5p, hsa-miR-5089-5p,
hsa-miR-5693, hsa-miR-940, hsa-miR-619-3p, hsa-miR-561-5p, hsa-miR-224-3p, hsa-miR-1908-5p, hsa-miR-1538, hsa-miR-3664-5p, hsa-miR-520f-5p, hsa-miR-6817-5p, hsa-miR-3120-3p, hsa-miR-2116-5p, hsa-miR-3941, hsa-miR-421, hsa-miR-6745, hsa-let-7a-5p, hsa-miR-6770-3p, hsa-miR-2392, hsa-miR-4803, hsa-miR-4756-5p, hsa-miR-6836-5p, hsa-miR-6762-5p, hsa-miR-4683, hsa-miR-4433b-5p, hsa-miR-3194-3p,
hsa-miR-505-3p, hsa-miR-4747-5p, hsa-miR-4487, hsa-miR-4690-3p, hsa-miR-501-5p, hsa-miR-4785, hsa-miR-6734-3p, hsa-miR-4536-5p, hsa-miR-4258, hsa-miR-939-5p, hsa-miR-548i, hsa-miR-876-5p, hsa-miR-548ap-3p, hsa-miR-3163, hsa-miR-301b-5p, hsa-miR-96-5p, hsa-miR-4288, hsa-miR-4259, hsa-miR-6500-3p, hsa-miR-6124, hsa-miR-4735-3p, hsa-miR-1178-5p, hsa-miR-214-5p, hsa-miR-7106-5p, hsa-miR-4527,
hsa-miR-4735-5p, hsa-miR-3913-5p, hsa-miR-4690-5p, hsa-miR-125b-5p, hsa-miR-497-3p, hsa-miR-676-3p, hsa-let-7d-5p, hsa-miR-34a-5p, hsa-miR-3158-5p, hsa-miR-6818-5p, hsa-miR-6848-3p, hsa-miR-4488, hsa-miR-1276, hsa-let-7b-3p, hsa-miR-3622a-3p, hsa-miR-936, hsa-miR-4685-5p, hsa-miR-4651, hsa-miR-10b-5p, hsa-miR-3689c, hsa-miR-106b-3p, hsa-miR-122b-5p, hsa-miR-497-5p, hsa-miR-3190-5p, hsa-miR-3681-5p,
hsa-miR-31-5p, hsa-miR-93-5p, hsa-miR-433-3p, hsa-miR-6852-5p, hsa-miR-6885-3p, hsa-miR-593-3p, hsa-miR-6826-5p, hsa-miR-6843-3p, hsa-miR-5691, hsa-miR-4662b, hsa-miR-127-5p, hsa-miR-3181, hsa-miR-548ax, hsa-miR-18b-5p, hsa-miR-548d-5p, hsa-miR-376b-3p, hsa-miR-5189-3p, hsa-miR-3617-3p, hsa-miR-7161-5p, hsa-miR-6072, hsa-miR-455-3p, hsa-miR-4446-3p, hsa-miR-4738-3p, hsa-miR-6869-5p, hsa-miR-873-3p,
hsa-miR-195-3p, hsa-miR-545-5p, hsa-miR-548p, hsa-miR-4660, hsa-miR-526b-3p, hsa-miR-654-5p, hsa-miR-18b-3p, hsa-miR-654-3p, hsa-miR-4643, hsa-miR-588, hsa-miR-4691-3p, hsa-miR-222-3p, hsa-miR-1255b-5p, hsa-miR-3911, hsa-miR-3141, hsa-miR-5692a, hsa-miR-5583-3p, hsa-miR-6810-5p, hsa-miR-1263, hsa-miR-29c-3p, hsa-miR-548aw, hsa-miR-7159-5p, hsa-miR-6890-5p, hsa-miR-424-5p, hsa-miR-5587-5p,
hsa-miR-6866-5p, hsa-miR-6844, hsa-miR-1255a, hsa-miR-6757-5p, hsa-miR-216b-5p, hsa-miR-7855-5p, hsa-miR-1304-3p, hsa-miR-3690, hsa-miR-3942-5p, hsa-miR-378a-5p, hsa-miR-142-5p, hsa-miR-4423-3p, hsa-miR-6504-3p, hsa-miR-3927-3p, hsa-miR-2110, hsa-miR-1279, hsa-miR-6862-5p, hsa-miR-8080, hsa-miR-6882-5p, hsa-miR-193a-3p, hsa-miR-15a-5p, hsa-miR-6887-5p, hsa-miR-181d-5p, hsa-miR-3150a-3p, hsa-miR-6780b-3p,
hsa-miR-548ap-5p, hsa-miR-3620-5p, hsa-miR-5007-5p, hsa-miR-4726-5p, hsa-miR-3124-3p, hsa-miR-216b-3p, hsa-miR-4685-3p, hsa-miR-6754-5p, hsa-miR-5696, hsa-miR-448, hsa-miR-7153-5p, hsa-miR-320b, hsa-miR-26b-5p, hsa-miR-518a-5p, hsa-miR-17-3p, hsa-miR-542-3p, hsa-miR-4654, hsa-miR-5583-5p, hsa-miR-656-3p, hsa-miR-642b-3p, hsa-miR-3197, hsa-miR-4714-3p, hsa-miR-6793-3p, hsa-miR-432-5p, hsa-miR-3689a-3p,
hsa-miR-1258, hsa-miR-137-3p, hsa-miR-5591-3p, hsa-miR-4704-5p, hsa-miR-6880-5p, hsa-miR-5698, hsa-miR-9500, hsa-miR-3680-3p, hsa-miR-4646-5p, hsa-miR-4692, hsa-miR-548av-3p, hsa-miR-30c-1-3p, hsa-miR-652-3p, hsa-miR-4786-3p, hsa-miR-640, hsa-miR-4291, hsa-miR-6501-5p, hsa-miR-5692c, hsa-miR-4453, hsa-miR-4445-3p, hsa-miR-6513-5p, hsa-miR-216a-3p, hsa-miR-4530, hsa-miR-6728-3p, hsa-miR-4261,
hsa-miR-641, hsa-miR-95-5p, hsa-miR-1257
